# PMC6727741 F8

Organism: Homo sapiens
Source: Enrichr library PFOCR Pathways 2023
Set type: genes read from a pathway figure of a published paper
Resource: https://pfocr.wikipathways.org/

Genes (13):
COIL DNAAF10 DNAAF2 DNAAF6 DNAAF6B DNAL1 PIH1D1 PIH1D2 RPAP3 RUVBL1 RUVBL2 SPAG1 STIP1

Study: PMC6727741
